Organism: Sus scrofa
Source: Gene Ontology annotations
Aspect: molecular function
Evidence codes: IBA biological aspect of ancestor; IEA electronic annotation

Genes annotated directly (2):
- H6PD (hexose-6-phosphate dehydrogenase/glucose 1-dehydrogenase): enables, IEA
- PGLS: enables, IEA; IBA

GO term: 6-phosphogluconolactonase activity
Catalysis of the reaction: 6-O-phosphono-D-glucono-1,5-lactone + H2O = 6-phospho-D-gluconate + H+.
Identifier: GO:0017057
Parent terms: is a carboxylic ester hydrolase activity
